abolished Lsm2-8 complex binding
Schizosaccharomyces pombe, PomBase single-locus phenotype annotations

A molecular function phenotype in which Lms2-8 complex binding by a gene product (usually a protein) in a mutant does not occur. The affected gene product may be encoded by the mutated gene, or by a different gene.

Identifier: FYPO:0007884
Synonyms: Lsm2-8 complex binding abolished
Parent terms: is a abnormal protein complex binding

Genes whose perturbation gives this phenotype (1):
- pof8 (LARP7 family RNA-binding protein Pof8/Lar7): pof8-F2R (amino_acid_mutation, Not assayed or wild type, Co-immunoprecipitation experiment) PMID:33378677; pof8delta2-10 (partial_amino_acid_deletion, Not assayed or wild type, Co-immunoprecipitation experiment) PMID:33378677
